# granulosa

Organism: Homo sapiens
Source: Harmonizome dataset GeneRIF Biological Term Annotations
Set type: biological term
Association: gene-biological term associations from literature-supported statements describing functions of genes
Measurement: association by literature curation

Genes (171):
ABCB1, ADAMTS1, ADCYAP1, ADCYAP1R1, ADIPOQ, ADIPOR1, ADIPOR2, ADM, AHR, AKT1, ALB, AMH, AMHR2, ANGPT2, APOB, AQP9, AR, AREG, BAK1, BARD1, BAX, BCL2, BDNF, BID, BIRC5,
BMP15, BMP2, BMP4, BMP6, BMP7, BMPR1A, BRCA1, BTC, CASP3, CASP8, CDH1, CDKN2A, CDKN2C, CDKN2D, CFLAR, CGA, CRH, CSF3, CTNNB1, CTSL, CXCL12, CXCL8, CYP11A1, CYP17A1, CYP19A1,
CYP1B1, DICER1, EDN1, EDN2, EGFR, EREG, ESR1, ESR2, FABP4, FAS, FDX1, FGF10, FGF2, FGF7, FLT1, FOXL2, FOXO1, FOXO3, FOXO4, FSCN1, FSHR, GATA4, GCLM, GDF3, GDF9,
GDNF, GH1, GHR, GJA1, GJA4, GJB1, GNRH1, GNRH2, GSTT1, HGF, HOXA7, HSPE1, IGF1, IGF1R, IGF2, IGF2R, IGFBP1, IGFBP2, IGFBP4, IGFBP5, IL1B, IL6, INHBA, INHBB, INHBC,
INHBE, INSR, KCND2, KDR, KIT, KITLG, LEP, LEPR, LHCGR, MC2R, MDK, MEIS1, MEIS2, MIR23A, MTOR, NFKB1, NOBOX, NPPA, NR0B1, NR5A1, NR5A2, NTF4, NTRK1, NTRK2, OLR1,
OXTR, PAEP, PBX1, PCSK6, PDGFA, PDGFB, PDGFRA, PDGFRB, PGR, PKM, PPARG, PPARGC1A, PRL, PTEN, PTK2B, RAC1, RARRES2, RETN, RGCC, RPS6KB1, S1PR3, SALL4, SERPINF1, SFN, SIRT1,
SIRT3, SLC6A2, SMAD1, SMAD3, SMAD4, SMAD5, STAR, TGFB1, TGFB2, TGFBR3, TKTL1, TLR4, TNF, TNFSF10, VCP, VEGFA, XIAP, YAP1, ZP1, ZP2, ZP3
